Organism: Homo sapiens
Source: ENCORI (starBase), predicted sites supported by Argonaute CLIP-seq

Targets (1466):
GAL, SHC1, ZNF711, ELAPOR2, ERGIC1, ARHGAP5, CNDP1, COPS7A, PTPRD, MTMR4, MDN1, KITLG, C8orf33, PERP, RHOQ, HSPA4L, RCOR1, HAUS6, STMN3, CDKN2AIP, AMOT, ALDH8A1, HIPK3, E2F3, PCDHGB5,
LAMP2, CHD1, ARPP19, DFFB, TSHZ1, HERPUD1, YTHDC2, RBMS1, AK4, EXOC8, KIF20A, EPB41L4A, GLRB, NUP160, SREK1IP1, ADO, CHML, TRUB1, DLG2, LARP1B, ZCCHC24, FAM32A, EIF3E, SMIM13, ARHGEF17,
CD2AP, HIRA, HIPK1, CD93, STK39, CHUK, TMC7, TMEM181, TMX3, ATP6V1B2, EIF4B, ENPP4, S1PR3, HIF1A, DARS1, ZNF562, MYCL, ASPH, DDIT4, RGMB, IRS4, PRPF38B, SKA2, TRPS1, TCEAL1,
LONRF2, SHROOM2, TGOLN2, ETV1, PCMT1, CASP2, IPO7, CNN3, RAB4A, BDKRB2, MTM1, SH3PXD2A, ZBTB7A, SLC7A14, NT5DC3, FYTTD1, INHBA, ZC3HAV1, CYFIP2, ZC3H12C, HAGHL, FNDC3A, IREB2, TTLL11, SRSF3,
DCUN1D1, CPD, HMGCS1, YES1, XKR7, RPL22, APC, AK2, CRY1, PLPBP, ZNF589, BAG4, CAPZA1, SAMD9L, PYGO1, PCDHGB6, PCDHGA11, MCL1, GOLGA8B, SHC3, HEY2, CPEB2, BRD3, ATP11A, TRAK2,
KLF3, ERG28, MAPRE2, IRF2, SH3BP4, EXT1, NDFIP2, GPRC5A, AP1S2, DOT1L, SUSD6, C6orf62, NOLC1, MSTO1, PPP1R8, KCTD15, TNKS2, CHM, ELF2, GAN, TFPI2, KDM6A, REV3L, KIF3A, SLC16A7,
HIVEP2, NEFL, KMT2C, UBE2W, SLC5A3, ACYP1, YTHDC1, LEPROTL1, CLCN6, RB1CC1, PHLDA1, DSE, KPNA5, STX11, USP36, SLC39A10, ACSL4, SEPTIN2, APP, ARRDC3, IRF2BP2, ATAD1, EIF5A2, KLF5, IRF2BPL,
PEA15, SVEP1, PUM2, PIK3R4, DDI2, MAP3K21, GOLGA8A, TAF4, PCDHGC5, BNIP2, RNF169, DDX6, DENND4C, SLC7A11, FAM120A, PPP1R9A, ALDH5A1, UBE2D1, FUT9, KMT2B, ATP2B4, SLC25A36, LHFPL6, MIB1, GNL3,
ZNF419, STYX, CDK4, RCN1, FRS2, ROCK2, SKIC3, STIM2, ITGA5, CRLF3, ELMOD1, VEZF1, GNAI1, SPTY2D1, TMEM123, DDX17, RAB5B, EZR, GRAMD2B, GHITM, TRAPPC11, CACNB2, DIP2C, MAPK6, RRP15,
HECW2, DVL3, DICER1, IFIT5, MIMS2, ATP6V0A2, ZNFX1, ANKRD13C, RCHY1, BAZ2A, GOLGA4, TNRC6B, ATP8B1, LYSMD3, MARCHF6, KLHL24, SCARB2, TMED5, CBLN3, LMBR1, AGL, TRAM1, RASA1, CNTNAP1, YWHAB,
CLCN3, UBE2Z, SH2B3, LIMS1, POLR1D, NAA30, RO60, TRAM2, NFIA, LDB3, KLHL9, PHC3, KANSL1, LAMC1, DDX5, ETF1, PCDHGC4, NUDT3, SETD7, JMJD1C, SECISBP2L, FAM219B, CACNB4, PCDH9, USP31,
XPNPEP3, LIMD1, AMIGO3, TTN, ACVR1B, HSPB7, REEP5, PPP1R12B, USP3, DDAH1, MAT2A, SPN, CCNA2, NUP98, TENM3, PDCD6-AHRR, NSUN3, MFHAS1, FJX1, BPNT2, KLC2, TVP23B, PAN3, KDM5B, TATDN2,
EDEM3, TAB2, STK38L, SC5D, RSRP1, ACVR2A, PASK, SUN2, DSG2, IGF2, ITM2B, RBM7, SYPL1, ZMYND11, ATP1B1, MAN1A1, TES, SPOPL, TRMT10A, NFATC3, CTNND1, TTYH3, ATM, MAPK1IP1L, CDKN1B,
RNF41, CTDSPL, ATP10D, ZNHIT6, EFNA5, CAV2, SNRPD1, FCRLA, BRD1, ARF6, THUMPD1, WDR45B, SFXN1, GPR107, PDP2, KPNA3, RFK, DNAJB4, LSM1, SAMD8, DAG1, WTAP, CCND1, ARID1A, ANKRD33B,
GRPEL2, ZEB1, ADAM10, VMA21, SLF1, CGGBP1, PLPP6, STAT1, HHIP, GPM6A, RAP1B, FLT1, DCAF7, BNIP3L, UACA, SEPTIN11, ZKSCAN8, AC008575.1, LIFR, PMP2, KCNQ4, MMP2, SYNCRIP, NHSL1, CDC42EP4,
CLIP1, NCEH1, ABHD14B, COLEC12, DPYSL3, GOLGB1, NIBAN2, UBE2K, API5, PEAK1, SREK1, RRAGA, FBXL3, WDR26, PCDHGB3, RMND5A, PURB, ATF1, PCDH8, CENPQ, HELZ, FAM168A, PPP3CB, RNF214, CAAP1,
LATS1, BCAT1, C12orf75, EPG5, DNM3, SEL1L, EIF4H, MYO1B, ALDH3A2, KMT2D, CLTC, RGL1, BRD10, NRAS, LIN28B, XIAP, JCAD, AK5, RAD21, SNAI2, PHF13, TPCN1, FBXO11, BNC2, ZNF322,
TMOD2, HNRNPK, ANK2, PCDHGA10, PBXIP1, RC3H2, NOTCH2, MCM4, LTBP2, MTDH, HDAC7, ATP6V1C1, AKTIP, ADCY6, PALLD, SMARCA5, RAPH1, FXN, NRBP2, DNAJB11, DCTN4, NF1, DST, CANX, WSB1,
HIPK2, PCDHGA12, RNF138, XPR1, NCOA2, CFL2, LACTB2, SRSF7, ARHGAP18, PTAR1, CHD9, SLC38A1, ZNF148, NR2C2, SERP1, CDV3, VLDLR, ATP2A2, CCNT1, GCSAM, CALCRL, SP3, HSBP1, ERG, FHIP2A,
SEPTIN8, XKR4, PKN2, SCML1, SNCA, PCDHGA5, GOLM1, ADAM19, LCOR, POLQ, SATB1, PSME3, TMEM128, DMXL1, ERRFI1, ZNF24, CAPZA2, ITGB1, MVK, RPS6KA5, SMARCD2, RAB3B, UNKL, PUDP, PAIP1,
NAPB, MON2, GNG11, TNRC6C, PLXNA1, ARIH1, NOVA1, KAT6B, TSNAX, FLCN, LRP12, INSR, AHCTF1, SERPINB2, ZBTB34, SMIM11, CMKLR1, PTPN12, TNRC6A, FBXO21, EEF2K, SLC20A2, SYNPR, TRIP10, KLHL5,
ANKRD50, APH1B, HIGD1A, C22orf39, TLCD4, RBFOX2, HSPA8, LRP6, RCAN2, KLF9, FOXO3, EPHA4, APAF1, C21orf91, MESD, PDP1, PDZD2, CELF1, KCTD21, CREBBP, TMEM144, SUGT1, MIER3, OTUD4, RBAK,
RNF168, RALA, MRAS, RICTOR, RCCD1, COQ10B, HOMER1, PPP3R1, DHX15, TMTC3, CS, DNMBP, FXR1, SMIM43, ZBTB2, INO80D, NRP2, FGFR3, TRAPPC10, SLC7A6, RAB12, SLC12A6, EEIG2, NHLRC3, TJP1,
OPALIN, YWHAG, HECTD3, AUTS2, ENTR1, ATP1B3, FBXW11, FOXP1, VCPKMT, AFF1, OXCT1, ASAP1, ING3, ZFHX4, SDCBP, NCOA1, CST3, SAR1B, SLAIN2, RAB3GAP1, ILF3, ZNF431, LSM11, ZEB2, H4C8,
WASL, SERPINB9, SLC17A6, TRIM65, E2F7, GM2A, ZNF286A, HCCS, PCDHGC3, SEC14L1, GALNT7, AHRR, BLTP3A, LIPA, TOPORS, RNF6, RELL1, ZDHHC6, SACS, VOPP1, KIF5C, KPNA4, NFE2L2, LANCL1, GALNT10,
MIDN, UBA3, POGLUT2, PCDHGA1, HSP90AB1, SSH1, LARP1, XYLT2, MORF4L2, ARK2C, PRP4K, ITGB8, TP53INP1, GNG12, GAB1, FZD6, RNMT, PLPPR4, NUP58, SGPP1, TNFAIP3, HS2ST1, LDLR, TRIAP1, ZC3H15,
FBXO28, HACD2, NAPG, CALU, HNRNPA2B1, RAB11FIP2, PDZD8, MAN1A2, CROT, PLAG1, ABCE1, PRLR, CHST14, NNT, GALNT3, CBX5, BCL2, ULBP2, SUCO, AJUBA, EREG, TIGAR, CMTM3, PCDHB14, SRP68,
KCNA1, PHF20L1, ABLIM1, PRNP, ELOC, GOLGA7B, IP6K2, CR2, MRPS27, AGO1, VCL, ARF1, MAP3K1, SLC2A13, MPHOSPH9, CDK6, RORA, MAP3K7, ENAH, ECT2, SLC7A2, PDHB, ARFGEF1, CBFB, NCAPG,
CALHM2, STARD13, AZIN1, CLDN11, MANEA, EEA1, SERBP1, RP2, SUV39H1, FURIN, CDC14A, LIN54, TMEM64, CMBL, SLC37A3, ADRB2, APBB2, CDC42, NFIB, LEMD3, CPEB4, OXR1, OSBPL10, CITED2, TUBB6,
ADD1, GRSF1, MEDAG, SF3B1, DOCK9, ONECUT2, RAB2B, TTLL7, ITPR1, SLC12A2, CXCL12, GXYLT1, COX20, ROCK1, TACC2, SESN3, VPS26A, ELK4, SRP19, GRB2, CNOT4, KCNC4, TAGLN3, PPP4R2, CTNNA2,
AHR, PRKAB2, LNPEP, MYNN, AKAP5, PCDHGA2, CTTNBP2NL, SBNO2, ZBTB38, HNRNPH2, CNOT8, PCDHGA6, KIF3B, BAHCC1, ZNF703, MIER1, KCTD20, ITPKB, YTHDF3, AMD1, GABRB3, CMTR2, SRPK2, DAB2, ZMYM4,
PICALM, FOXC1, MED13L, CUX1, PRC1, CNOT12, ASPNAT, MYLIP, ABCA10, MARK3, ARMCX3, SLC35B4, SUMO3, NEDD4, PSIP1, SKAP2, MAL2, BZW1, USP38, ARID2, ACLY, SPTSSB, PEX19, ARAP2, PFKP,
DAD1, WDR47, PCDHGB1, TRIM4, PPP6C, MTPN, BCL2L11, ATP8A1, ANKRD28, BMAL1, PTGFRN, SUPT7L, TFDP1, MBTD1, HPRT1, RDH11, SLC44A1, NFYB, CACUL1, WDR59, OCRL, SCML2, ANTXR1, ATL1, PPIF,
ZNF543, RYK, SLC10A7, CDC50A, PPM1B, PRPF40A, CRMP1, PIKFYVE, EPCAM, MMP16, SEMA3D, PTPRK, CDH4, FBXL17, LRRC57, YIPF5, ZDBF2, GASK1B, WDR1, UTRN, TP53INP2, AKT3, ZNF354B, PSMG2, MTFR1,
VPS50, TNKS, SPARCL1, PPIP5K2, PDLIM5, KDM4A, BICD2, NLGN4Y, HTATSF1, NEK2, WNT5A, SIGMAR1, ACP1, ZNF264, TXLNG, NAMPT, POU2F1, DEPDC1, NRIP1, MAP1B, PPP3CA, VPS37C, SLC75A1, UBTD2, SLC35F5,
SLC40A1, STARD4, PIK3R1, URB2, CYTH3, CCDC91, SRSF1, AGPAT5, CHST3, LPCAT2, UBQLN2, POLR1B, SNAI1, ACVR1, BMPR2, SORL1, IKBIP, RAP2A, CTTN, GID4, RAI14, CCND2, RALGPS2, CPAP, GNPDA2,
TIMM17A, ZNRF2, SLC16A9, TRIO, MPDZ, WDR82, DPH3, TBX3, ARMC8, AP001931.2, PTEN, ATP6V1A, KAT2B, CADM2, TTC3, TMEM87A, TLR4, ATF2, PCDHGA4, BLOC1S6, UBE2D3, FZD3, PLEKHB1, POP4, SORBS1,
HDAC1, SYT4, CEP57, PANK3, KIAA1191, PLXNA2, GPR132, EHF, LPP, FBXO30, KIF20B, TSPAN3, GIT2, WASF2, EPM2AIP1, SRSF10, KARS1, RPRD2, PABPC3, PLEKHA3, PRXL2A, CCDC50, DEXI, IFNAR1, ZNF778,
SERTAD2, SCAF8, CTDSPL2, IPO5, LAMB2, PI15, RAB32, TCF4, CDK19, ATXN1L, RAP2B, BAG3, ENPP5, EPC1, TBC1D15, RRM1, PPFIA1, TOP1, SMAD3, RIT1, ZNF724, IGF1, RABGAP1, NIP7, GBE1,
TBK1, PROX1, USF3, PALS1, BRWD1, NDUFS1, FERMT2, TEAD1, USP28, TTC28, IDH1, ILRUN, AGFG2, ACSL3, ZMIZ1, SULT4A1, TSC22D4, RASSF3, SYN2, SCAMP5, TMEM50A, PRKACB, ELL2, MOBP, AC068831.6,
HELLS, HSD17B12, IBTK, DCP2, TENT4A, VAMP3, CD83, CD36, SIX4, PCGF3, TIMMDC1, DPYSL5, REST, LRRC8D, AL160269.1, DTNA, KLHDC2, TUBE1, NT5E, SMIM30, SEC31A, SLC35D2, TMX1, PLEK, ABLIM3,
ASAP2, EIF1AX, PRRC1, H6PD, ANK3, KDM5A, ZNF74, SPEN, SOCS6, SLC4A7, ANLN, IFIT1, ADD3, SOCS5, RAP2C, CNOT11, BATF3, MORC3, TDG, B4GALT1, UXS1, FYCO1, UBE2A, ALB, POLD3,
ESYT2, NEGR1, MXD4, SCNN1A, SMAD5, WIPF2, LAMP1, PRDM10, RAP1GDS1, GPAT4, NAA25, PRKAA1, CUL4B, FZD4, TFAM, EXTL2, FNBP4, KRT8, DENND6A, STOM, KBTBD11, TAOK1, KIF2A, RAB7A, DSTN,
ZFAND3, SOX7, KLHL28, ANGEL1, SORBS2, STAG1, ABCD3, QKI, MAP4K3, ING5, PURA, STAU2, GALNT1, PI4KA, CASP3, PNMA1, FANCF, UEVLD, TMED9, EPHA7, NCK1, TNPO1, ZNF644, ONECUT3, MEF2C,
GTF3C4, PEX5L, PPP1R12A, PFKFB2, NUCKS1, TSNAX-DISC1, YPEL5, FADS2, ZDHHC20, ZFY, C2orf42, ZNF585A, TMEM151B, ITGAV, CAP1, FOXA1, KANK1, ANKRD52, ZNF138, PROSER1, FBXO45, NACC1, VAV3, RFFL, ZKSCAN1,
JAK1, SLC11A2, ANAPC13, TMEFF1, ATL2, MRPL19, GRIK3, DPY19L1, EFNA3, DPYSL2, SMC1A, ATOSA, PABIR2, GMPPB, MBD4, FYN, GPR137B, CCSER2, HYCC1, BPTF, RNF19A, TIPE3, ATRNL1, C12orf76, SS18,
ATP13A3, VGLL3, SLC35D4, MAP3K8, UBE2J1, AK3, CBLL1, IFT70A, AAK1, STT3A, BCL2L2, MBNL1, PDE1A, GABPA, AXIN2, PAXBP1, RAB21, RTL6, NFIC, WIPF1, ABAT, CEP350, SRP9, WDFY1, KCTD12,
PFN2, KLF4, CYP1B1, IGFBP5, PLEKHG5, TMEM167A, CEP97, CXCR4, NTRK2, EIF4E, USP33, CD59, SASH1, BMI1, NUFIP2, EOGT, PAPOLA, OSBPL6, SETD5, MRTFB, ANP32E, MSANTD3-TMEFF1, ELOVL7, SH3KBP1, RAB5A,
ELAVL2, PANK1, POFUT1, BCL11A, GRHL2, SOX2, TMSB4X, SPRED1, TSPYL1, RANBP2, CAPRIN1, TACC1, NRCAM, FOXJ3, LYSMD4, NAA15, TENT4B, CREB5, FGF12, AIDA, BRD4, NDN, RTN4, GPR137C, APLP2,
DAAM1, ETS1, PHACTR2, RUBCN, FPGT, DYNC1LI2, CYRIB, PKIA, PCDH7, AFF4, SEC62, RIMKLB, FAM234B, RBSN, PCDHGB2, PRTG, GPATCH2L, DMD, LTBP1, PCDHGB7, SGTB, ATXN1, TWF1, CPSF2, BMPR1A,
FAM168B, PELI1, MED13, RTN4R, AMOTL2, SLC9A6, DLGAP4, LUC7L3, GOLPH3, HSPA13, ITPRID2, CHPF, SESTD1, CD69, SLC8A1, TM2D2, SIK1, YAP1, GLS, LMO4, NIN, ABI2, GPR135, AC097634.4, SLC39A6,
BAALC, SPRY2, SH3BGRL, PCDHGA8, MDM4, PCDHGA3, PIK3C2A, SPPL2A, PHYHIPL, H3-3B, SCAMP1, CCNF, KDM7A, SLC19A2, IRS2, RECK, F2R, IPO8, NUP42, RBBP7, RIF1, PTBP3, ADGRB3, FOXN3, LRRC8C,
DENR, C5orf24, MYO5A, CCNG2, ITPRIPL2, PHF20, ULK1, SV2A, ANTXR2, CHURC1, SNTB2, GATAD2A, ROR1, NCOA7, TBC1D9B, INHBB, THRB, TENM1, LBR, CDC23, PITPNB, NPTN, MAGI1, CCSER1, NECTIN2,
GLCE, KIF23, PATZ1, THSD4, CCT3, RANBP10, RAB3IP, ADAM9, CMIP, BSN, BTG3, PGR, FN1, MAST4, FRMD6, SGCE, ZCCHC14, PDE5A, DNMT1, MYCBP2, ATP6AP2, DYNC1I2, PCDHGA7, POLR2B, PEG10,
CALM2, SIN3A, UTP23, PMAIP1, ARHGEF7, ZNF12, RNF217, EPC2, GAD2, RPS10-NUDT3, PDE12, MREG, RPP30, PCDHGA9, CIC, RORB, POLR2M, NKIRAS1, NAPEPLD, TGFBR2, MYCBP, USP9X, PDS5A, SEPTIN10, FAM13B,
FMR1, SEL1L3, REXO2, ETNK1, MZT1, PCDHGB4, AQP4, CDH13, EEIG1, PAIP2, SOX11, CHST15, SYNJ1, PNKD, SMURF1, AGO3, LEPROT, OGFOD1, ZBTB43, TIMP2, SEMA6D, NETO2, HOXA10, EML4, ATG2B,
PAFAH1B1, NCOA3, SGMS2, SLC6A15, RIN2, TMEM150C, CNEP1R1, RNF14, ZSCAN31, RBM26, CACFD1, KCTD1, SRSF11, IL6, IRX2, PDE4D, DDX19B, AC132217.2, TSPAN7, HNRNPA0, SLC35E1, MTMR2, PPM1H, PPP2R5E, NR3C1,
MIDEAS, STIMATE, RPS6KB1, ASH1L, RGS7BP, G3BP2, FAR1, GAREM1, ARHGAP29, FHOD1, MYT1L, PTBP1, CORO1C, FRA10AC1, TRIM71, DMXL2, PHF6, DAPK1, WDR33, SNRNP27, NOL4L, TSC22D1, SLC5A1, LPGAT1, SKI,
NEK6, UBL3, LMO3, FEM1C, PIGA, GFPT1, DTL, EIF1AD, MTF2, LRRC58, CAND1, PPP6R2, SMIM26, ASB7, NFAT5, CGREF1

microRNA: hsa-miR-448
